Organism: Mus musculus
Source: CellMarker 2.0 (part 2 of 2)
Tissue: Trachea
Condition: normal

Marker genes, continued:
- Ifitm1: single-cell sequencing (PMID 30069044, 30069046)
- Ift122: single-cell sequencing (PMID 30069046)
- Ift172: single-cell sequencing (PMID 30069046)
- Ift22: single-cell sequencing (PMID 30069046)
- Ift27: single-cell sequencing (PMID 30069046)
- Ift38: single-cell sequencing (PMID 30069046)
- Ift43: single-cell sequencing (PMID 30069044, 30069046)
- Ift46: single-cell sequencing (PMID 30069046)
- Ift52: single-cell sequencing (PMID 30069046)
- Ift54: single-cell sequencing (PMID 30069044, 30069046)
- Ift56: single-cell sequencing (PMID 30069046)
- Ift57: single-cell sequencing (PMID 30069044, 30069046)
- Ift70a1: single-cell sequencing (PMID 30069046)
- Ift70b: single-cell sequencing (PMID 30069046)
- Ift74: single-cell sequencing (PMID 30069044, 30069046)
- Ift80: single-cell sequencing (PMID 30069046)
- Ift81: single-cell sequencing (PMID 30069046)
- Ift88 (intraflagellar transport 88): single-cell sequencing (PMID 30069044, 30069046)
- Iftap: reported as B230118H07Rik; single-cell sequencing (PMID 30069046)
- Intu: single-cell sequencing (PMID 30069046)
- Iqcg: single-cell sequencing (PMID 30069044, 30069046)
- Iqck: single-cell sequencing (PMID 30069046)
- Iqub: single-cell sequencing (PMID 30069046)
- Itgal (integrin alpha L): single-cell sequencing (PMID 30069046)
- Itln1: single-cell sequencing (PMID 30069044)
- Itpka (inositol 1,4,5-trisphosphate 3-kinase A): single-cell sequencing (PMID 30069046)
- Jag1: single-cell sequencing (PMID 30069046)
- Jam3: single-cell sequencing (PMID 30069044, 30069046)
- Katnb1: single-cell sequencing (PMID 30069046)
- Kcnk12: single-cell sequencing (PMID 30069046)
- Kcnmb1: single-cell sequencing (PMID 30069046)
- Kcnmb2: single-cell sequencing (PMID 30069044, 30069046)
- Kif19a: single-cell sequencing (PMID 30069044, 30069046)
- Kif21a: single-cell sequencing (PMID 30069046)
- Kif26b: single-cell sequencing (PMID 30069046)
- Kif27: single-cell sequencing (PMID 30069046)
- Kif6: single-cell sequencing (PMID 30069044, 30069046)
- Kif9: single-cell sequencing (PMID 30069044, 30069046)
- Kifap3: single-cell sequencing (PMID 30069046)
- Kiz: single-cell sequencing (PMID 30069046)
- Klk11: single-cell sequencing (PMID 30069046)
- Kndc1: single-cell sequencing (PMID 30069046)
- Kremen1: single-cell sequencing (PMID 30069046)
- Lbh: single-cell sequencing (PMID 30069046)
- Lbp: single-cell sequencing (PMID 30069044, 30069046)
- Lca5: single-cell sequencing (PMID 30069046)
- Lclat1 (lysocardiolipin acyltransferase 1): single-cell sequencing (PMID 30069046)
- Ldlrad1: single-cell sequencing (PMID 30069044, 30069046)
- Lgals3bp: single-cell sequencing (PMID 30069044, 30069046)
- Lhb: single-cell sequencing (PMID 30069044, 30069046)
- Liat1: single-cell sequencing (PMID 30069044, 30069046)
- Lmln: single-cell sequencing (PMID 30069046)
- Lpgat1: single-cell sequencing (PMID 30069046)
- Lratd2 (LRAT domain containing 2): reported as Fam84b; single-cell sequencing (PMID 30069046)
- Lrguk: single-cell sequencing (PMID 30069046)
- Lrrc10b: single-cell sequencing (PMID 30069044, 30069046)
- Lrrc23 (leucine rich repeat containing 23): single-cell sequencing (PMID 30069044, 30069046)
- Lrrc34: single-cell sequencing (PMID 30069044, 30069046)
- Lrrc36: single-cell sequencing (PMID 30069044, 30069046)
- Lrrc45: single-cell sequencing (PMID 30069044, 30069046)
- Lrrc46: single-cell sequencing (PMID 30069044, 30069046)
- Lrrc49: single-cell sequencing (PMID 30069046)
- Lrrc51: single-cell sequencing (PMID 30069044, 30069046)
- Lrrc71: single-cell sequencing (PMID 30069044, 30069046)
- Lrrc74b (leucine rich repeat containing 74B): single-cell sequencing (PMID 30069046)
- Lrrc8b: single-cell sequencing (PMID 30069046)
- Lrwd1: single-cell sequencing (PMID 30069046)
- Lsm14b: single-cell sequencing (PMID 30069046)
- Ltap1: single-cell sequencing (PMID 30069046)
- Ly6a (lymphocyte antigen 6 family member A): single-cell sequencing (PMID 30069044)
- Ly6c1: single-cell sequencing (PMID 30069044, 30069046)
- Ly6c2 (lymphocyte antigen 6 family memberC2): single-cell sequencing (PMID 30069046)
- Ly6m: reported as 2010109I03Rik; single-cell sequencing (PMID 30069046)
- Lztfl1: single-cell sequencing (PMID 30069046)
- Mab21l4: reported as 2310007B03Rik; single-cell sequencing (PMID 30069044)
- Macir: reported as D1Ertd622e; single-cell sequencing (PMID 30069046)
- Mak: single-cell sequencing (PMID 30069044, 30069046)
- Map9: single-cell sequencing (PMID 30069046)
- Mapk15: single-cell sequencing (PMID 30069044, 30069046)
- Mapre3: single-cell sequencing (PMID 30069046)
- Mcee (methylmalonyl CoA epimerase): single-cell sequencing (PMID 30069046)
- Mdh1b: single-cell sequencing (PMID 30069044, 30069046)
- Mdm2: single-cell sequencing (PMID 30069046)
- Me2: single-cell sequencing (PMID 30069046)
- Med31: single-cell sequencing (PMID 30069046)
- Meig1: single-cell sequencing (PMID 30069044, 30069046)
- Metrn: single-cell sequencing (PMID 30069046)
- Mfsd1: single-cell sequencing (PMID 30069046)
- Mipep: single-cell sequencing (PMID 30069044, 30069046)
- Mlf1: single-cell sequencing (PMID 30069044, 30069046)
- Mns1: single-cell sequencing (PMID 30069044, 30069046)
- Mok: single-cell sequencing (PMID 30069046)
- Morn1: single-cell sequencing (PMID 30069046)
- Morn3: single-cell sequencing (PMID 30069044, 30069046)
- Morn5: single-cell sequencing (PMID 30069044, 30069046)
- Mrps17: single-cell sequencing (PMID 30069044, 30069046)
- Mst1: single-cell sequencing (PMID 30069044, 30069046)
- Mtmr12: single-cell sequencing (PMID 30069046)
- Mxi1: single-cell sequencing (PMID 30069046)
- Mxra8: single-cell sequencing (PMID 30069044, 30069046)
- Myb: single-cell sequencing (PMID 30069046)
- Mycbp: single-cell sequencing (PMID 30069044, 30069046)
- Mycbpap: single-cell sequencing (PMID 30069044, 30069046)
- Myl4: single-cell sequencing (PMID 30069044, 30069046)
- Myo1d: single-cell sequencing (PMID 30069046)
- Myo5b: single-cell sequencing (PMID 30069046)
- Naaa: single-cell sequencing (PMID 30069046)
- Naf1: single-cell sequencing (PMID 30069046)
- Naga: single-cell sequencing (PMID 30069044)
- Nat9: single-cell sequencing (PMID 30069044, 30069046)
- Ncs1: single-cell sequencing (PMID 30069046)
- Nek11: single-cell sequencing (PMID 30069046)
- Nek5: single-cell sequencing (PMID 30069044, 30069046)
- Nek7: single-cell sequencing (PMID 30069046)
- Nherf1: single-cell sequencing (PMID 30069044, 30069046)
- Nhlrc4: single-cell sequencing (PMID 30069046)
- Nipsnap2: reported as Gbas; single-cell sequencing (PMID 30069046)
- Nme5: single-cell sequencing (PMID 30069044, 30069046)
- Nme9 (NME/NM23 family member 9): single-cell sequencing (PMID 30069046)
- Nphp1: single-cell sequencing (PMID 30069046)
- Nphp3: single-cell sequencing (PMID 30069046)
- Nphp4: single-cell sequencing (PMID 30069046)
- Npnt: single-cell sequencing (PMID 30069046)
- Ntaq1 (N-terminal glutamine amidase 1): single-cell sequencing (PMID 30069046)
- Nudc: single-cell sequencing (PMID 30069044, 30069046)
- Nudt4: single-cell sequencing (PMID 30069044, 30069046)
- Oaz2: single-cell sequencing (PMID 30069044, 30069046)
- Odad1: reported as Ccdc114; single-cell sequencing (PMID 30069044, 30069046)
- Odad2: reported as Armc4; single-cell sequencing (PMID 30069044, 30069046)
- Odad3: reported as Ccdc151; single-cell sequencing (PMID 30069044, 30069046)
- Odc1: single-cell sequencing (PMID 30069044, 30069046)
- Odf2: single-cell sequencing (PMID 30069046)
- Odf2l: single-cell sequencing (PMID 30069046)
- Ogg1: single-cell sequencing (PMID 30069046)
- Osbpl3: single-cell sequencing (PMID 30069046)
- Osbpl6: single-cell sequencing (PMID 30069046)
- Oscp1: single-cell sequencing (PMID 30069044, 30069046)
- Pacrg: single-cell sequencing (PMID 30069044, 30069046)
- Paf1 (Paf1, RNA polymerase II complex component): single-cell sequencing (PMID 30069046)
- Paip2: single-cell sequencing (PMID 30069046)
- Paxip1: single-cell sequencing (PMID 30069046)
- Pcm1: single-cell sequencing (PMID 30069046)
- Pcnt: single-cell sequencing (PMID 30069046)
- Pcnx4: reported as Pcnxl4; single-cell sequencing (PMID 30069046)
- Pcp4l1: single-cell sequencing (PMID 30069044, 30069046)
- Phtf1: single-cell sequencing (PMID 30069046)
- Pibf1: single-cell sequencing (PMID 30069046)
- Pierce1: single-cell sequencing (PMID 30069044, 30069046)
- Pierce2: single-cell sequencing (PMID 30069046)
- Pih1d2: single-cell sequencing (PMID 30069044, 30069046)
- Pisd: single-cell sequencing (PMID 30069046)
- Pkig: single-cell sequencing (PMID 30069046)
- Plekhb1 (pleckstrin homology domain containing B1): single-cell sequencing (PMID 30069044, 30069046)
- Plet1: single-cell sequencing (PMID 30069046)
- Plin5 (perilipin 5): single-cell sequencing (PMID 30069044, 30069046)
- Plk5: single-cell sequencing (PMID 30069046)
- Plscr1: single-cell sequencing (PMID 30069046)
- Pltp: single-cell sequencing (PMID 30069044, 30069046)
- Pnp: single-cell sequencing (PMID 30069046)
- Poc5: single-cell sequencing (PMID 30069046)
- Pofut2: single-cell sequencing (PMID 30069046)
- Polk: single-cell sequencing (PMID 30069046)
- Ppargc1a: single-cell sequencing (PMID 30069046)
- Ppil6: single-cell sequencing (PMID 30069044, 30069046)
- Ppp1r12b (protein phosphatase 1, regulatory subunit 12B): single-cell sequencing (PMID 30069046)
- Ppp1r14c: single-cell sequencing (PMID 30069046)
- Ppp1r16a: single-cell sequencing (PMID 30069046)
- Ppp1r36: single-cell sequencing (PMID 30069044, 30069046)
- Ppp6r1: single-cell sequencing (PMID 30069046)
- Prdx5: single-cell sequencing (PMID 30069044, 30069046)
- Prepl: single-cell sequencing (PMID 30069046)
- Prkar2b: single-cell sequencing (PMID 30069046)
- Prpf40b: single-cell sequencing (PMID 30069046)
- Prr14l: single-cell sequencing (PMID 30069046)
- Prr29: reported as 2310007L24Rik; single-cell sequencing (PMID 30069046)
- Prxl2a: reported as Fam213a; single-cell sequencing (PMID 30069044)
- Psmc3ip: single-cell sequencing (PMID 30069044, 30069046)
- Psmd9: single-cell sequencing (PMID 30069046)
- Ptges3: single-cell sequencing (PMID 30069046)
- Pttg1: single-cell sequencing (PMID 30069044)
- Pus10: single-cell sequencing (PMID 30069046)
- Pxk: single-cell sequencing (PMID 30069046)
- Rab23: single-cell sequencing (PMID 30069046)
- Rab28: single-cell sequencing (PMID 30069046)
- Rab36: single-cell sequencing (PMID 30069046)
- Rabgap1l: single-cell sequencing (PMID 30069046)
- Rabl2: single-cell sequencing (PMID 30069044, 30069046)
- Retreg1: reported as Fam134b; single-cell sequencing (PMID 30069046)
- Rfc2: single-cell sequencing (PMID 30069044, 30069046)
- Rfk: single-cell sequencing (PMID 30069044, 30069046)
- Rfx2 (regulatory factor X, 2 (influences HLA class II expression)): single-cell sequencing (PMID 30069046)
- Rfx3: single-cell sequencing (PMID 30069046)
- Rgs3: single-cell sequencing (PMID 30069046)
- Rhobtb1: single-cell sequencing (PMID 30069046)
- Riiad1: single-cell sequencing (PMID 30069044, 30069046)
- Ripor2: reported as Fam65b; single-cell sequencing (PMID 30069046)
- Rnf128: single-cell sequencing (PMID 30069046)
- Rnf214: single-cell sequencing (PMID 30069046)
- Ropn1l: single-cell sequencing (PMID 30069044)
- Rpgr: single-cell sequencing (PMID 30069046)
- Rpgrip1l: single-cell sequencing (PMID 30069046)
- Rps6ka2: single-cell sequencing (PMID 30069046)
- Rsph1: single-cell sequencing (PMID 30069044, 30069046)
- Rsph10b: single-cell sequencing (PMID 30069046)
- Rsph14 (radial spoke head homolog 14 (Chlamydomonas)): single-cell sequencing (PMID 30069046)
- Rsph3b: single-cell sequencing (PMID 30069046)
- Rsph4a: single-cell sequencing (PMID 30069044, 30069046)
- Rsph9: single-cell sequencing (PMID 30069044, 30069046)
- Rtp3: single-cell sequencing (PMID 30069046)
- Ruvbl1: single-cell sequencing (PMID 30069044, 30069046)
- Ruvbl2: single-cell sequencing (PMID 30069044, 30069046)
- Saxo2: single-cell sequencing (PMID 30069046)
- Saxo4: single-cell sequencing (PMID 30069044, 30069046)
- Saxo6 (stabilizer of axonemal microtubules 6): single-cell sequencing (PMID 30069046)
- Sccpdh: single-cell sequencing (PMID 30069046)
- Scn3b: single-cell sequencing (PMID 30069046)
- Sco2: single-cell sequencing (PMID 30069046)
- Sdccag8 (serologically defined colon cancer antigen 8): single-cell sequencing (PMID 30069046)
- Sec14l3: single-cell sequencing (PMID 30069044, 30069046)
- Serpina9 (serine (or cysteine) peptidase inhibitor, clade A (alpha-1 antiproteinase, antitrypsin), member 9): single-cell sequencing (PMID 30069044, 30069046)
- Sftpc: single-cell sequencing (PMID 30069044)
- Sh3bp5 (SH3-domain binding protein 5 (BTK-associated)): single-cell sequencing (PMID 30069046)
- Shank2: single-cell sequencing (PMID 30069046)
- Sirt3: single-cell sequencing (PMID 30069044, 30069046)
- Slain2: single-cell sequencing (PMID 30069046)
- Slc16a3 (solute carrier family 16 (monocarboxylic acid transporters), member 3): single-cell sequencing (PMID 30069046)
- Slc1a4: single-cell sequencing (PMID 30069044, 30069046)
- Slc20a1: single-cell sequencing (PMID 30069046)
- Slc23a1: single-cell sequencing (PMID 30069044, 30069046)
- Slc23a2 (solute carrier family 23 (nucleobase transporters), member 2): single-cell sequencing (PMID 30069044, 30069046)
- Slc24a3 (solute carrier family 24 (sodium/potassium/calcium exchanger), member 3): single-cell sequencing (PMID 30069046)
- Slc24a4: single-cell sequencing (PMID 30069046)
- Slc25a17: single-cell sequencing (PMID 30069046)
- Slc2a12: single-cell sequencing (PMID 30069044, 30069046)
- Slc35e3: single-cell sequencing (PMID 30069046)
- Slc35g3: single-cell sequencing (PMID 30069046)
- Slc7a7: single-cell sequencing (PMID 30069046)
- Slf1: reported as Ankrd32; single-cell sequencing (PMID 30069046)
- Smad5 (SMAD family member 5): single-cell sequencing (PMID 30069046)
- Smco4: single-cell sequencing (PMID 30069046)
- Smim5: single-cell sequencing (PMID 30069044, 30069046)
- Smtnl2: single-cell sequencing (PMID 30069046)
- Smyd3 (SET and MYND domain containing 3): single-cell sequencing (PMID 30069046)
- Snapin: single-cell sequencing (PMID 30069046)
- Sntn: single-cell sequencing (PMID 30069044, 30069046)
- Spa17: single-cell sequencing (PMID 30069044, 30069046)
- Spaca9: reported as 1700026L06Rik; single-cell sequencing (PMID 30069044, 30069046)
- Spag1: single-cell sequencing (PMID 30069046)
- Spag16: single-cell sequencing (PMID 30069044, 30069046)
- Spag17 (sperm associated antigen 17): single-cell sequencing (PMID 30069044, 30069046)
- Spag6 (sperm associated antigen 6): single-cell sequencing (PMID 30069044, 30069046)
- Spag8: single-cell sequencing (PMID 30069044, 30069046)
- Spata18: single-cell sequencing (PMID 30069044, 30069046)
- Spata24: single-cell sequencing (PMID 30069046)
- Spata6 (spermatogenesis associated 6): single-cell sequencing (PMID 30069046)
- Spata6l: reported as 4430402I18Rik; single-cell sequencing (PMID 30069044, 30069046)
- Spata7: single-cell sequencing (PMID 30069046)
- Spef1: single-cell sequencing (PMID 30069044, 30069046)
- Spef1l: reported as 6430531B16Rik; single-cell sequencing (PMID 30069044, 30069046)
- Spef2: single-cell sequencing (PMID 30069044, 30069046)
- Spice1: single-cell sequencing (PMID 30069046)
- Spmip6 (sperm microtubule inner protein 6): single-cell sequencing (PMID 30069044, 30069046)
- Spop: single-cell sequencing (PMID 30069046)
- Spsb1: single-cell sequencing (PMID 30069046)
- Sptlc3: single-cell sequencing (PMID 30069044, 30069046)
- Srcin1: single-cell sequencing (PMID 30069046)
- Sri: single-cell sequencing (PMID 30069044)
- Srsf10: single-cell sequencing (PMID 30069046)
- Ssbp4 (single stranded DNA binding protein 4): single-cell sequencing (PMID 30069046)
- St3gal6: single-cell sequencing (PMID 30069046)
- Stim2: single-cell sequencing (PMID 30069046)
- Stip1 (stress-induced phosphoprotein 1): single-cell sequencing (PMID 30069046)
- Stk33: single-cell sequencing (PMID 30069044, 30069046)
- Stk36 (serine/threonine kinase 36): single-cell sequencing (PMID 30069046)
- Stmnd1: single-cell sequencing (PMID 30069044, 30069046)
- Styxl1: single-cell sequencing (PMID 30069046)
- Suclg1 (succinate-CoA ligase, GDP-forming, alpha subunit): single-cell sequencing (PMID 30069046)
- Supt20: single-cell sequencing (PMID 30069046)
- Swi5: single-cell sequencing (PMID 30069044, 30069046)
- Swt1: single-cell sequencing (PMID 30069046)
- Syne1: single-cell sequencing (PMID 30069044, 30069046)
- Synj1: single-cell sequencing (PMID 30069046)
- Sys1: single-cell sequencing (PMID 30069046)
- Syt5 (synaptotagmin V): single-cell sequencing (PMID 30069044, 30069046)
- Tacc2: single-cell sequencing (PMID 30069046)
- Tbata (thymus, brain and testes associated): single-cell sequencing (PMID 30069044, 30069046)
- Tbc1d19: single-cell sequencing (PMID 30069046)
- Tbc1d32: single-cell sequencing (PMID 30069046)
- Tbcel: single-cell sequencing (PMID 30069046)
- Tcea3: single-cell sequencing (PMID 30069046)
- Tcp11: single-cell sequencing (PMID 30069044, 30069046)
- Tctn1: single-cell sequencing (PMID 30069046)
- Tekt1: single-cell sequencing (PMID 30069044, 30069046)
- Tekt4: single-cell sequencing (PMID 30069044, 30069046)
- Tektip1: single-cell sequencing (PMID 30069046)
- Tes: single-cell sequencing (PMID 30069046)
- Tex26: single-cell sequencing (PMID 30069046)
- Tgfbr2: single-cell sequencing (PMID 30069046)
- Tgfbr3: single-cell sequencing (PMID 30069046)
- Tgtp1: single-cell sequencing (PMID 30069046)
- Tgtp2: single-cell sequencing (PMID 30069046)
- Timp4: single-cell sequencing (PMID 30069044, 30069046)
- Tm4sf1: single-cell sequencing (PMID 30069044, 30069046)
- Tmem107: single-cell sequencing (PMID 30069044, 30069046)
- Tmem212 (transmembrane protein 212): single-cell sequencing (PMID 30069044, 30069046)
- Tmem216: single-cell sequencing (PMID 30069046)
- Tmem231: single-cell sequencing (PMID 30069046)
- Tmem232: single-cell sequencing (PMID 30069046)
- Tmem260: single-cell sequencing (PMID 30069046)
- Tmem67: single-cell sequencing (PMID 30069046)
- Togaram1: reported as Fam179b; single-cell sequencing (PMID 30069046)
- Togaram2: reported as Fam179a; single-cell sequencing (PMID 30069044, 30069046)
- Tomm7: single-cell sequencing (PMID 30069046)
- Tppp3: single-cell sequencing (PMID 30069044, 30069046)
- Trib2: single-cell sequencing (PMID 30069046)
- Trim33: single-cell sequencing (PMID 30069046)
- Trim37: single-cell sequencing (PMID 30069046)
- Trmt1l: single-cell sequencing (PMID 30069046)
- Trp53bp2: single-cell sequencing (PMID 30069046)
- Trp53inp1: single-cell sequencing (PMID 30069046)
- Trp73: single-cell sequencing (PMID 30069046)
- Tsga10: single-cell sequencing (PMID 30069046)
- Tsnaxip1: single-cell sequencing (PMID 30069046)
- Ttbk2: single-cell sequencing (PMID 30069046)
- Ttc12: single-cell sequencing (PMID 30069044, 30069046)
- Ttc16: single-cell sequencing (PMID 30069044, 30069046)
- Ttc21a: single-cell sequencing (PMID 30069046)
- Ttc29: single-cell sequencing (PMID 30069044, 30069046)
- Ttc39a: single-cell sequencing (PMID 30069044, 30069046)
- Ttc8: single-cell sequencing (PMID 30069046)
- Ttll9: single-cell sequencing (PMID 30069044)
- Tuba1a: single-cell sequencing (PMID 30069044, 30069046)
- Tuba1b: single-cell sequencing (PMID 30069044)
- Tubb4b: single-cell sequencing (PMID 30069044, 30069046)
- Tubb4b-ps1: single-cell sequencing (PMID 30069046)
- Tulp3: single-cell sequencing (PMID 30069046)
- Txnip: single-cell sequencing (PMID 30069046)
- Ubxn10: single-cell sequencing (PMID 30069044, 30069046)
- Ubxn11: single-cell sequencing (PMID 30069044, 30069046)
- Ucp2: single-cell sequencing (PMID 30069046)
- Ulk2: single-cell sequencing (PMID 30069046)
- Ulk4: single-cell sequencing (PMID 30069044, 30069046)
- Umad1: single-cell sequencing (PMID 30069046)
- Unc79: single-cell sequencing (PMID 30069046)
- Uox: single-cell sequencing (PMID 30069046)
- Usp18: single-cell sequencing (PMID 30069044, 30069046)
- Vapa: single-cell sequencing (PMID 30069046)
- Vpreb3: single-cell sequencing (PMID 30069044, 30069046)
- Vwa3a: single-cell sequencing (PMID 30069044, 30069046)
- Washc3: reported as Ccdc53; single-cell sequencing (PMID 30069046)
- Wdr19: single-cell sequencing (PMID 30069046)
- Wdr35: single-cell sequencing (PMID 30069046)
- Wdr54: single-cell sequencing (PMID 30069044)
- Wdr90: single-cell sequencing (PMID 30069046)
- Wdr95: single-cell sequencing (PMID 30069044, 30069046)
- Wnt11: single-cell sequencing (PMID 30069044, 30069046)
- Xylb: single-cell sequencing (PMID 30069046)
- Yeats2: single-cell sequencing (PMID 30069046)
- Zc2hc1a: single-cell sequencing (PMID 30069044, 30069046)
- Zc2hc1c: single-cell sequencing (PMID 30069046)
- Zfand4: single-cell sequencing (PMID 30069046)
- Zfp141: single-cell sequencing (PMID 30069046)
- Zfp474: single-cell sequencing (PMID 30069044, 30069046)
- Zmynd10: single-cell sequencing (PMID 30069044, 30069046)
- Zmynd12 (zinc finger, MYND domain containing 12): single-cell sequencing (PMID 30069046)

Cell type: Ciliated cell, Trachea
Cell Ontology: CL:0000064
Papers: A revised airway epithelial hierarchy includes CFTR-expressing ionocytes. Nature 2018 (PMID 30069044) | A single-cell atlas of the airway epithelium reveals the CFTR-rich pulmonary ionocyte. Nature 2018 (PMID 30069046)
